Life stage: adult Ce (part 4 of 4)
Species: Caenorhabditis elegans
Database: WormBase development annotations
Description: The stage that begins when a C.elegans individual is fully-developed and has reached maturity.
Identifier: WBls:0000041
Parent terms: is a nematode adult; part of postembryonic Ce
Child terms with annotated genes: adult male Ce (3); adult hermaphrodite Ce (103)

Genes expressed at this stage: WBPaper00002314; WBPaper00006525 (7):
- sra-10 (Serpentine receptor class alpha-10)
- sra-11 (Serpentine receptor class alpha-11)
- sra-6 (Serpentine receptor class alpha-6)
- sra-7 (Serpentine receptor class alpha-7)
- srb-6 (Serpentine receptor class beta-6)
- srg-13 (Serpentine receptor class gamma-13)
- srg-8 (Serpentine receptor class gamma-8)

Genes expressed at this stage: WBPaper00002318 (13):
F54C9.9, R08D7.5, ikke-1, ZK643.5, magu-4, dhrr-1, mrpl-44, B0303.11, F47B8.8, F22B7.9, trp-1, cls-3, bre-3

Genes expressed at this stage: WBPaper00002319 (8):
- aex-2 (G-protein coupled receptor aex-2)
- B0272.4 (enoyl-CoA hydratase/isomerase family protein)
- F49E2.5 (Nucleolar protein 16;Translation initiation factor IF-2)
- F59B10.3 (uncharacterized protein)
- F59B2.11 (pseudo)
- F59B2.12 (uncharacterized protein)
- rab-6.1 (Ras-related protein rab-6.1)
- ZK899.2 (DUF7802 domain-containing protein)

Genes expressed at this stage: WBPaper00003717 (6):
wrt-3, wrt-6, wrt-5, grd-1, wrt-2, grd-3

Genes expressed at this stage: WBPaper00004623 (10):
ins-1, ins-11, ins-21, ins-22, ins-3, ins-4, ins-5, ins-7, ins-8, ins-9

Genes expressed at this stage: WBPaper00004927; WBPaper00005825; WBPaper00042278 (6):
- mir-39 (ncRNA)
- mir-40 (ncRNA)
- mir-38 (ncRNA)
- mir-36 (ncRNA)
- mir-34 (ncRNA)
- mir-37 (ncRNA)

Genes expressed at this stage: WBPaper00005281 (152):
F32A11.5, ajm-1, dmd-8, F46C5.6, W05B10.4, F45D11.14, mmad-1, str-112, slc-9B.1, F38B6.4, hcp-3, pqn-35, nhr-79, mrp-5, F10E7.9, F55G1.6, cpna-5, rars-2, Y77E11A.12, cdh-10, K08C7.4, mct-3, pccb-1, slcr-46.1, snrp-200,
glb-6, kin-31, W01G7.4, B0495.7, F41C3.2, clec-166, fbxa-128, sre-51, Y11D7A.8, Y70G10A.3, rsef-1, hlb-1, pcyt-2.2, nhx-2, R12C12.6, prx-19, sel-2, B0280.6, pir-2, K12B6.4, B0336.7, Y105C5A.15, math-42, idpp-5, esyt-2,
B0495.9, memb-1, smg-4, casc-3, bath-44, Y40B10A.9, T05C3.2, Y105C5B.19, ZC123.1, anmt-2, ztf-11, C04F5.8, rpl-5, C29H12.6, R09A8.5, glna-1, R13H4.5, suco-1, ain-1, F41C3.8, F13H8.2, pycr-4, C14A4.12, arrd-6, pqn-8,
C46F11.5, F54C9.7, rbc-1, rskd-1, asp-3, glt-6, ipla-7, W05F2.4, Y116A8C.33, kcnl-2, clec-78, attf-5, T01H3.3, clec-73, rsks-1, gpa-14, mdt-29, pqn-21, F53B3.3, nhr-131, F47B8.3, C32B5.6, nud-2, pfas-1, W03F8.6,
phlp-2, toca-2, ptr-8, dut-1, ubc-23, bath-38, F57C9.4, rgs-3, Y6B3B.1, H10E21.1, aars-2, C29F7.3, lys-8, tag-250, meg-4, tmem-184, F26A3.5, nhr-1, gmeb-2, F44B9.5, col-180, F01F1.2, Y18D10A.23, rabi-1, nhr-168,
ndub-5, wnk-1, B0285.6, pqn-92, M70.5, pef-1, glo-4, aldo-2, ZK262.2, M03C11.3, iars-1, fbxl-4, meg-3, gei-18, svh-2, R12E2.7, hpo-10, igdb-2, flp-17, lonp-2, rga-3, F44B9.2, cht-3, acs-11, nsun-1,
sdpn-1, eng-1

Genes expressed at this stage: WBPaper00005281; WBPaper00027758 (4):
cpg-1 ifg-1 pfk-1.1 ZK813.3

Genes expressed at this stage: WBPaper00005281; WBPaper00006525 (18):
rplp-2.2, rpl-10L, rpn-2, vps-13A, btbd-10, vps-45, C17G10.1, lron-5, shl-1, F26A1.8, acs-19, spk-1, hgap-2, scrm-3, ogdh-1, bbs-5, mcm-2, oga-1

Genes expressed at this stage: WBPaper00005281; WBPaper00029055 (4):
- F57A8.1 (Protein TSSC4)
- hrpc-1 (RRM domain-containing protein)
- nhr-68 (NR LBD domain-containing protein;Nuclear hormone receptor family member nhr-68)
- ztf-18 (C2H2-type domain-containing protein)

Genes expressed at this stage: WBPaper00005457 (5):
snr-6, snr-4, snr-3, snr-7, snr-2

Genes expressed at this stage: WBPaper00005825; WBPaper00032329 (6):
mir-2, mir-230, mir-231, mir-46, mir-47, mir-53

Genes expressed at this stage: WBPaper00005825 (4):
mir-65, mir-233, mir-64, mir-49

Genes expressed at this stage: WBPaper00005825; WBPaper00042278 (14):
mir-239.1, mir-239.2, mir-248, mir-50, mir-58.1, mir-62, mir-66, mir-67, mir-70, mir-73, mir-74, mir-77, mir-86, mir-87

Genes expressed at this stage: WBPaper00005825; WBPaper00032329; WBPaper00042278 (24):
mir-72, mir-81, mir-252, mir-90, mir-83, mir-76, mir-245, mir-240, mir-246, mir-60, mir-244, mir-63, mir-85, mir-242, mir-251, mir-80, mir-232, mir-243, mir-51, mir-75, mir-59, mir-61, mir-82, mir-250

Genes expressed at this stage: WBPaper00006525; WBPaper00024175 (4):
- bbs-1 (BBSome complex member BBS1)
- bbs-2 (BBSome complex member bbs-2)
- bbs-8 (Tetratricopeptide repeat protein 8)
- osm-12 (BBSome complex member bbs-7)

Genes expressed at this stage: WBPaper00006525; WBPaper00029055 (34):
- R07G3.8 (CYRIA/CYRIB Rac1 binding domain-containing protein)
- dmd-5 (Doublesex- and mab-3-related transcription factor dmd-5)
- ceh-33 (Homeobox protein ceh-33)
- svh-5 (ETS domain-containing protein;Ets-domain protein)
- T27A8.2 (Fork-head domain-containing protein)
- nhr-47 (Nuclear hormone receptor family member nhr-47)
- duxl-1 (Homeobox domain-containing protein)
- dnj-11 (DnaJ homolog subfamily C member 2)
- dmd-4 (Doublesex- and mab-3-related transcription factor dmd-4)
- dac-1 (Dachshund homolog dac-1)
- lim-4 (LIM/homeobox protein lim-4)
- atf-8 (BZIP domain-containing protein)
- nhr-148 (Nuclear Hormone Receptor family)
- ceh-91 (Homeobox domain-containing protein)
- ceh-27 (Homeobox domain-containing protein)
- ceh-93 (Homeobox domain-containing protein)
- ceh-19 (Homeobox protein ceh-19)
- ccm-3 (Programmed cell death protein 10 homolog)
- atg-4.1 (Cysteine protease atg-4.1)
- ceh-81 (Homeobox domain-containing protein)
- ceh-31 (Homeobox protein ceh-31)
- nhr-56 (NR LBD domain-containing protein;Nuclear Hormone Receptor family)
- dve-1 (Homeobox protein dve-1)
- C33A12.3 (DUF309 domain-containing protein;UPF0462 protein C4orf33 homolog)
- ceh-44 (Homeobox protein cut-like ceh-44)
- pole-3 (DNA polymerase epsilon subunit 3)
- trap-2 (Translocon-associated protein subunit beta)
- ceh-23 (Homeobox protein ceh-23)
- prx-11 (Peroxisomal biogenesis factor 11)
- ceh-57 (Homeobox domain-containing protein)
- ceh-74 (Homeobox domain-containing protein)
- ceh-48 (One cut domain family member)
- lin-31 (Protein lin-31)
- ceh-62 (Homeobox protein ceh-62)

Genes expressed at this stage: WBPaper00006525; WBPaper00038444 (41):
- bcat-1 (Branched-chain-amino-acid aminotransferase, cytosolic)
- pyk-2 (Pyruvate kinase)
- F53F10.1 (Coiled-coil domain-containing protein 102A)
- tns-1 (Tensin homolog)
- W09C5.1 (Ribosome biogenesis protein NSA2 homolog)
- ola-1 (Obg-like ATPase 1)
- vps-2 (Charged multivesicular body protein 2a)
- ccch-1 (C3H1-type domain-containing protein)
- hgo-1 (Homogentisate 1,2-dioxygenase)
- hip-1 (STI1 domain-containing protein)
- rml-1 (UTP--glucose-1-phosphate uridylyltransferase)
- cwc-15 (Spliceosome-associated protein CWC15 homolog)
- daf-41 (Co-chaperone protein daf-41)
- M176.4 (lysoplasmalogenase)
- mstr-1 (AN1-type domain-containing protein)
- gta-1 (putative 4-aminobutyrate aminotransferase, mitochondrial)
- mlc-3 (EF-hand domain-containing protein;Myosin, essential light chain)
- anmt-1 (Nicotinamide N-methyltransferase)
- R07E5.7 (vacuolar ATPase assembly integral membrane protein VMA21)
- dnc-2 (putative dynactin subunit 2)
- cth-2 (Putative cystathionine gamma-lyase 2)
- ttll-12 (Tubulin--tyrosine ligase-like protein 12)
- pfd-1 (putative prefoldin subunit 1)
- nono-1 (NOPS domain-containing protein;RRM domain-containing protein)
- F54C8.7 (AH domain-containing protein)
- T22C1.6 (Transport and Golgi organization protein 1 homolog)
- R04F11.5 (Mitochondrial import inner membrane translocase subunit Tim29)
- Y40B1B.7 (Coiled-coil domain-containing protein 86)
- mlp-1 (Cysteine-rich protein 1)
- lgc-34 (Neurotransmitter-gated ion-channel ligand-binding domain-containing protein)
- rtfo-1 (RNA polymerase-associated protein RTF1 homolog)
- aldo-1 (Fructose-bisphosphate aldolase 1)
- dgtr-1 (Acyltransferase)
- emre-1 (Essential MCU regulator, mitochondrial)
- F13B12.1 (IWS1-like protein)
- emc-2 (ER membrane protein complex subunit 2)
- T10B11.6 (Transmembrane protein 53)
- har-1 (Hemiasterlin resistant protein 1)
- pkn-1 (protein kinase C)
- gid-8 (CTLH domain-containing protein)
- mdh-2 (Malate dehydrogenase, mitochondrial)

Genes expressed at this stage: WBPaper00006525; WBPaper00027758 (10):
- rnr-2 (Ribonucleoside-diphosphate reductase small chain)
- dgk-4 (Diacylglycerol kinase)
- hsp-3 (Heat shock 70 kDa protein C)
- unc-101 (AP-1 complex subunit mu-1-I;MHD domain-containing protein)
- nra-4 (Nicotinic receptor-associated protein 4)
- mpk-1 (Mitogen-activated protein kinase mpk-1)
- sti-1 (Stress-induced-phosphoprotein 1)
- hat-1 (Histone acetyltransferase type B catalytic subunit)
- nasp-2 (Tetratricopeptide SHNi-TPR domain-containing protein)
- gpd-2 (Glyceraldehyde-3-phosphate dehydrogenase 2)

Genes expressed at this stage: WBPaper00006525; WBPaper00028754 (12):
grl-17, grl-21, grl-10, grl-7, grl-4, gpn-1, grd-13, grl-8, grd-14, grl-27, grd-12, grl-15

Genes expressed at this stage: WBPaper00006525; WBPaper00036040 (4):
- K10B3.1 (Small EDRK-rich factor-like N-terminal domain-containing protein)
- twf-2 (Twinfilin)
- T26E3.4 (RWD domain-containing protein)
- rer-1 (Protein RER1 homolog)

Genes expressed at this stage: WBPaper00026629 (4):
clec-161, lpr-5, R01E6.5, rips-1

Genes expressed at this stage: WBPaper00027683; WBPaper00029055 (9):
- hmg-6 (HMG box domain-containing protein)
- ztf-6 (Zinc finger protein ztf-6)
- hmg-1.1 (HMG box domain-containing protein)
- nhr-43 (Nuclear hormone receptor family member nhr-43)
- sptf-3 (Specificity protein transcription factor 3)
- nhr-35 (Nuclear hormone receptor family member nhr-35)
- ztf-3 (C2H2-type domain-containing protein)
- ztf-8 (C2H2-type domain-containing protein)
- pqm-1 (Zinc finger transcription factor pqm-1)

Genes expressed at this stage: WBPaper00027758 (99):
- F53H1.4 (PHD-type domain-containing protein)
- T05F1.2 (F-box associated domain-containing protein)
- kca-1 (Kinesin Cargo Adaptor)
- fbxc-50 (F-box domain-containing protein)
- R12C12.5 (Charged multivesicular body protein 4b)
- akap-1 (KH domain-containing protein akap-1;Tudor domain-containing protein)
- T12G3.6 (RWD domain-containing protein)
- chtl-1 (Choline transporter-like protein 1)
- C27C12.3 (Serine/threonine-protein kinase ATR)
- cogc-1 (Conserved oligomeric Golgi complex subunit 1)
- era-1 (Embryonic mRna (mRNA) Anterior)
- F53H2.3 (WW domain-containing protein)
- mex-6 (Zinc finger protein mex-6)
- C07D8.6 (NADP-dependent oxidoreductase domain-containing protein)
- try-1 (Peptidase S1 domain-containing protein)
- hsp-25 (SHSP domain-containing protein)
- pdi-2 (Protein disulfide-isomerase 2)
- rme-2 (EGF-like domain-containing protein)
- ntl-9 (CCR4-NOT transcription complex subunit 9)
- egg-4 (Inactive protein-tyrosine phosphatase egg-4)
- R05H5.3 (protein-disulfide reductase)
- col-178 (Nematode cuticle collagen N-terminal domain-containing protein)
- gpd-4 (Glyceraldehyde-3-phosphate dehydrogenase 4)
- T01C3.3 (RING-type domain-containing protein)
- stha-3 (Conserved secreted protein)
- C39D10.7 (Chitin-binding type-2 domain-containing protein)
- Y49G5B.1 (Activin_recp domain-containing protein)
- Y59E9AR.7 (Major sperm protein)
- pygl-1 (Alpha-1,4 glucan phosphorylase)
- car-1 (Protein LSM14 homolog car-1)
- F57A10.2 (Major sperm protein)
- mes-3 (Polycomb protein mes-3)
- cdc-26 (Anaphase-promoting complex subunit CDC26)
- T04D3.5 (uncharacterized protein)
- F18A1.7 (Chondroitin proteoglycan 4 domain-containing protein)
- sqv-4 (UDP-glucose 6-dehydrogenase)
- sut-2 (Zinc finger CCCH domain-containing protein 14)
- cyc-1 (Cytochrome c domain-containing protein)
- rab-11.1 (Ras-related protein rab-11.1)
- acer-1 (Acetyl-CoA hydrolase)
- cogc-5 (Conserved oligomeric Golgi complex subunit 5)
- clec-91 (C-type lectin domain-containing protein 91)
- gln-6 (glutamine synthetase)
- fdps-1 (Farnesyl pyrophosphate synthase)
- mom-5 (Protein mom-5)
- cpg-3 (Chondroitin proteoglycan 3)
- col-130 (Nematode cuticle collagen N-terminal domain-containing protein)
- gsox-1 (C2H2-type domain-containing protein)
- F44E7.4 (Insulin-degrading enzyme)
- F31D4.2 (Sugar phosphate phosphatase)
- lea-1 (Plant Late Embryo Abundant (LEA) related)
- aco-2 (putative aconitate hydratase, mitochondrial)
- F26G5.1 (Protein TALPID3)
- haps-1 (Essential protein Yae1 N-terminal domain-containing protein)
- W05F2.3 (uncharacterized protein)
- puf-3 (PUM-HD domain-containing protein)
- ppm-1.G (Protein phosphatase ppm-1.G)
- slfl-5 (Tr-type G domain-containing protein)
- lelo-2 (Major facilitator superfamily (MFS) profile domain-containing protein)
- ttr-51 (Transthyretin-like family protein)
- clec-223 (C-type lectin domain-containing protein)
- eif-3.G (Eukaryotic translation initiation factor 3 subunit G)
- Y56A3A.6 (WH2 domain-containing protein)
- gst-7 (putative glutathione S-transferase 7)
- H05L14.2 (RING-type E3 ubiquitin transferase)
- spg-7 (AFG3-like protein spg-7)
- F36D3.4 (Major sperm protein)
- F14D7.2 (AF4/FMR2 family member lilli)
- C01G8.1 (uncharacterized protein)
- mys-2 (Histone acetyltransferase)
- vps-11 (Vacuolar protein sorting-associated protein 11 homolog)
- cyb-2.1 (G2/mitotic-specific cyclin-B)
- T21C9.13 (DUF4149 domain-containing protein)
- inos-1 (Inositol-3-phosphate synthase)
- C17H12.2 (Mab-21 domain-containing protein)
- rmd-1 (Regulator of microtubule dynamics protein 1)
- ced-9 (Apoptosis regulator ced-9)
- F40G12.11 (Glutamic acid-rich protein)
- pcmd-1 (PeriCentriolar MatriX Deficient)
- gyg-2 (glycogenin glucosyltransferase)
- lmp-1 (LAMP family protein lmp-1)
- C45H4.14 (F_actin_bund_C domain-containing protein;Protein PXR1-like)
- tres-1 (Treslin STD domain-containing protein)
- unc-50 (Protein unc-50)
- mesp-1 (MEiotic SPindle)
- his-48 (putative histone H2B 4)
- C05C10.5 (Cytochrome P450;USH2A;uncharacterized protein)
- C17E7.4 (BZIP domain-containing protein)
- gpd-1 (Glyceraldehyde-3-phosphate dehydrogenase 1)
- ssp-19 (Sperm-specific class P protein 19)
- gln-2 (putative glutamine synthetase)
- T19H12.2 (Acidic leucine-rich nuclear phosphoprotein 32-related protein 2)
- efl-1 (E2F/DP family winged-helix DNA-binding domain-containing protein)
- F08F3.6 (F-box domain-containing protein)
- dpl-1 (Transcription factor dpl-1)
- eef-2 (Elongation factor 2)
- trcs-1 (Alpha/beta hydrolase fold-3 domain-containing protein)
- ZK795.2 (DsbC domain-containing protein)
- chdh-1 (Glucose-methanol-choline oxidoreductase N-terminal domain-containing protein)

Genes expressed at this stage: WBPaper00028754 (6):
grd-5, grl-29, grl-9, hog-1, wrt-10, wrt-9

Genes expressed at this stage: WBPaper00029055 (194):
nhr-37, phyh-1, T07D10.3, H16D19.3, dhhc-12, nhr-3, mls-1, C08G9.2, ztf-22, ceh-82, B0554.5, Y116A8C.20, dmd-7, Y116A8C.19, ceh-9, ztf-25, W05H12.1, ceh-79, aptf-4, cdkr-3, sprp-4, nhr-119, sex-1, nhr-183, tbx-35,
dct-13, rcat-1, nhr-152, irx-1, tab-1, aptf-3, ceh-49, nhr-176, ekl-4, fkh-2, ceh-20, ess-2, sma-4, ZK512.4, nhr-260, hmg-5, zfp-2, ceh-41, npax-2, hmg-4, nhr-133, ceh-1, nhr-28, K09H9.7, zfh-2,
moe-3, ceh-39, nhr-18, efl-2, hmg-20, nhr-105, nhr-166, nhr-178, srx-41, nhr-258, xpo-7, dhhc-10, npax-4, ceh-18, ceh-75, C33E10.10, ccch-2, nhr-150, znf-782, nhr-165, lin-48, jmjd-2, blos-1, tsct-1, mab-9,
nhr-181, nhr-187, nhr-214, math-35, pop-1, nhr-63, tbx-39, slc-46A, lpd-2, nhr-71, nhr-108, ceh-12, ceh-10, atf-6, F54F2.9, F29A7.6, nurf-1, nhr-58, dhhc-11, mam-8, T08B2.11, cey-2, rop-1, lim-7, sdz-12,
nhr-179, npax-3, ceh-100, nhr-51, php-3, odd-1, ceh-58, nhr-90, nhr-42, ZK177.3, nhr-228, nhr-113, mdl-1, mgl-2, smr-1, tbx-8, sptf-2, C27D8.4, lsy-27, Y5F2A.4, fan-1, C46E10.8, dmd-9, F10C2.7, zip-5,
ceh-45, unc-42, ccch-3, flwr-1, fos-1, rpa-2, nhr-44, tbx-37, nhr-132, T28H11.8, ceh-5, dhhc-14, endu-1, mnm-2, cey-3, ceh-43, mrpl-18, nhr-226, nhr-237, vab-15, ZK550.6, eyg-1, mrpl-40, dmd-10, bgnt-1.8,
nhr-180, nhr-62, T07F8.4, attf-6, xbx-1, gei-3, nhr-52, nhr-196, F26A3.7, nhr-137, dyla-1, tbx-38, hmbx-1, cebp-1, aptf-1, ceh-83, npax-1, ztf-31, F49C12.6, nhr-57, nhr-271, F58G1.2, mab-5, F27D4.4, nhr-123,
ldb-1, W08E12.7, spe-21, dsc-1, rpn-13, ceh-90, F13C5.2, K12H6.12, F27D4.6, ceh-85, nhr-65, ceh-17, ceh-21, nhr-15, nhr-213, ceh-87, lim-6, cebp-2, secs-1

Genes expressed at this stage: WBPaper00031003 (19):
- pho-14 (Histidine acid phosphatase)
- ZK792.7 (Calcineurin-like phosphoesterase domain-containing protein;Inner membrane protein)
- mig-17 (Metalloprotease mig-17)
- mlc-1 (Myosin regulatory light chain 1)
- sri-19 (Serpentine Receptor, class H)
- F21H7.3 (Serpentine Receptor, class E (Epsilon))
- fbxa-64 (F-box domain-containing protein)
- anmt-3 (Nicotinamide N-methyltransferase-like)
- C18B2.3 (uncharacterized protein)
- R04B5.5 (Sorbitol dehydrogenase)
- F09B9.4 (uncharacterized protein)
- pqn-24 (Prion-like-(Q/N-rich)-domain-bearing protein)
- sgcb-1 (Beta-sarcoglycan)
- sgca-1 (CADG domain-containing protein;Dystroglycan-type cadherin-like domain-containing protein)
- Y97E10AR.2 (Gamma-glutamyltransferase)
- T12D8.9 (Protein PFC0760c-like)
- tag-278 (Putative protein tag-278)
- aakg-3 (CBS domain-containing protein)
- tag-348 (pseudo)

Genes expressed at this stage: WBPaper00031066 (10):
glb-20, glb-11, glb-24, glb-12, glb-23, glb-27, glb-4, glb-26, glb-2, glb-8

Genes expressed at this stage: WBPaper00032329; WBPaper00042278 (7):
- mir-269 (ncRNA)
- mir-266 (ncRNA)
- mir-255 (ncRNA)
- mir-259 (ncRNA)
- mir-268 (ncRNA)
- mir-270 (ncRNA)
- mir-265 (ncRNA)

Genes expressed at this stage: WBPaper00032329 (12):
- mir-355 (ncRNA)
- mir-357 (ncRNA)
- mir-358 (ncRNA)
- mir-359 (ncRNA)
- mir-360 (ncRNA)
- mir-392 (ncRNA)
- mir-784 (ncRNA)
- mir-785 (ncRNA)
- mir-786 (ncRNA)
- mir-788 (ncRNA)
- mir-793 (ncRNA)
- mir-794 (ncRNA)

Genes expressed at this stage: WBPaper00034649 (4):
C29F5.1, ctsa-1.2, gnrr-1, K08B12.1

Genes expressed at this stage: WBPaper00034741 (14):
unc-9, inx-21, unc-7, inx-18, inx-20, inx-8, inx-15, inx-16, inx-22, inx-11, inx-2, inx-12, inx-7, inx-14

Genes expressed at this stage: WBPaper00036257 (4):
nhr-209, nhr-154, nhr-136, nhr-153

Genes expressed at this stage: WBPaper00037599; WBPaper00038260 (4):
cah-1, cah-2, cah-3, cah-6

Genes expressed at this stage: WBPaper00037704 (7):
C29F7.2, cyp-35A5, cyp-35C1, gst-5, T16G1.6, ugt-16, ugt-63

Genes expressed at this stage: WBPaper00039866 (11):
clip-1, tmem-231, oac-59, Y53G8AM.4, F58E6.11, nssp-59, tmem-17, dyf-17, F55A4.3, F10E9.1, mks-3

Genes expressed at this stage: WBPaper00040962 (5):
clp-7, tra-3, clp-4, clp-6, clp-2

Genes expressed at this stage: WBPaper00041208 (5):
- mut-16 (MUTator)
- mut-15 (MUTator)
- rde-2 (CABIT domain-containing protein;SH2 domain-containing protein)
- mut-14 (RNA helicase)
- rde-3 (PAP-associated domain-containing protein)

Genes expressed at this stage: WBPaper00042278 (13):
- mir-264 (miscRNA)
- mir-254 (pre-microRNA mir-254)
- mir-247 (ncRNA)
- mir-261 (ncRNA)
- mir-257 (miscRNA)
- mir-262 (ncRNA)
- mir-256 (ncRNA)
- mir-271 (miscRNA)
- mir-267 (ncRNA)
- mir-78 (ncRNA)
- mir-253 (ncRNA)
- mir-272 (ncRNA)
- mir-260 (ncRNA)

Genes expressed at this stage: WBPaper00042533 (4):
pud-1.2 pud-1.1 pud-2.1 pud-2.2

Genes expressed at this stage: WBPaper00044287 (8):
C33A11.2 rab-39 coel-1 W09G3.7 rab-19 smim-14 sid-3 spsb-1

Genes expressed at this stage: WBPaper00044857 (6):
- col-38 (Cuticle collagen 38)
- col-49 (Cuticle collagen 49)
- col-71 (Cuticle collagen 71)
- dao-4 (Protein dao-4)
- T26E4.4 (L-Fucosyltransferase)
- Y43C5A.3 (FIP (Fungus-Induced Protein) Related)

Genes expressed at this stage: WBPaper00036040 (27):
- ape-1 (Apoptotic enhancer 1 protein)
- bbln-1 (Bublin coiled-coil protein)
- C02E7.6 (uncharacterized protein)
- C34F6.10 (Fibronectin type-III domain-containing protein)
- C36C5.14 (T20D4.11-like domain-containing protein)
- C46G7.2 (uncharacterized protein)
- cox-6C (Mitochondrial cytochrome c oxidase subunit VIc/VIIs domain-containing protein)
- ebp-2 (Calponin homology domain-containing protein)
- F08B12.4 (uncharacterized protein)
- F16B4.4 (Glycine-rich cell wall structural protein)
- F22E5.9 (uncharacterized protein)
- F29B9.8 (Serpentine Receptor, class T)
- F36A2.7 (Cytochrome c oxidase subunit 4)
- F42A10.5 (Protein CDV3 homolog)
- F47B10.3 (Serpentine Receptor, class T)
- F49C12.11 (Translation machinery-associated protein 7 homolog)
- F53E10.6 (RRP15-like protein)
- insc-1 (Protein inscuteable homologue C-terminal domain-containing protein)
- K11H12.7 (Protein sleepless)
- mig-18 (Abnormal cell migration protein 18)
- mrpl-28 (Large ribosomal subunit protein bL28m)
- otpl-2 (Otopetrin-2)
- pmpl-1 (UPF0057 membrane protein F47B7.1)
- Y43F8B.2 (GSKIP domain-containing protein)
- Y57G7A.6 (uncharacterized protein)
- ZC443.3 (Glutamic acid-rich protein-like)
- zig-12 (Ig-like domain-containing protein)

Genes expressed at this stage: WBPaper00050037 (6):
- sup-7 (tRNA-Trp)
- sup-5 (tRNA-Trp)
- sup-21 (tRNA-Trp)
- sup-28 (tRNA-Trp)
- sup-24 (tRNA-Trp)
- sup-34

Genes expressed at this stage: WBPaper00050382 (4):
- mlt-2 (ANK_REP_REGION domain-containing protein)
- mlt-3 (SAM domain-containing protein)
- mlt-4 (ANK_REP_REGION domain-containing protein)
- nekl-2 (Serine/threonine-protein kinase nekl-2)

Genes expressed at this stage: WBPaper00051453 (5):
glr-4, hum-2, itr-1, mig-13, ser-2

Further genes annotated to more specific terms (34):
aph-2, bli-5, cal-5, cdc-25.3, chk-1, cht-5, cisd-1, dop-2, exc-7, far-7, hmit-1.1, hmit-1.2, hpx-2, hrde-2, hsf-1, hsp-17, ife-1, lst-1, nmgp-1, npr-16, npr-9, rad-23, rml-3, scc-3, slcf-2,
sod-3, spe-6, sups-1, sygl-1, syx-4, tbp-1, top-1, top-3A, ZK1128.7
